Brunoni syndrome
Homo sapiens, Enrichr library Rare Diseases AutoRIF Gene Lists

Set type: genes associated with a disease
Resource: https://amp.pharm.mssm.edu/geneshot/

Genes (21):
- ADIPOQ (adiponectin, C1Q and collagen domain containing)
- CBS (cystathionine beta-synthase)
- CTSC (cathepsin C)
- EGF (epidermal growth factor)
- FBN1 (fibrillin 1)
- FMR1 (fragile X messenger ribonucleoprotein 1)
- GATA4 (GATA binding protein 4)
- MECP2 (methyl-CpG binding protein 2)
- MTHFR (methylenetetrahydrofolate reductase)
- MTR (5-methyltetrahydrofolate-homocysteine methyltransferase)
- MTRR (5-methyltetrahydrofolate-homocysteine methyltransferase reductase)
- NKX2-5 (NK2 homeobox 5)
- PAFAH1B1 (platelet activating factor acetylhydrolase 1b regulatory subunit 1)
- PPCS (phosphopantothenoylcysteine synthetase)
- PTPN11 (protein tyrosine phosphatase non-receptor type 11)
- RETN (resistin)
- SCARF1 (scavenger receptor class F member 1)
- SCARF2 (scavenger receptor class F member 2)
- SRY (sex determining region Y)
- TBX5 (T-box transcription factor 5)
- TCOF1 (treacle ribosome biogenesis factor 1)
